Organism: Mus musculus
Source: miEAA, GO Annotations indirect mature

microRNAs (46):
mmu-miR-1187 mmu-miR-1198-5p mmu-miR-124-3p mmu-miR-1247-5p mmu-miR-155-5p mmu-miR-15a-5p mmu-miR-17-5p mmu-miR-181a-5p mmu-miR-1903 mmu-miR-19b-3p mmu-miR-297a-5p mmu-miR-297b-3p mmu-miR-297b-5p mmu-miR-297c-5p mmu-miR-301b-3p mmu-miR-3059-5p mmu-miR-3074-2-3p mmu-miR-30e-5p mmu-miR-329-3p mmu-miR-335-3p mmu-miR-340-5p mmu-miR-34b-5p mmu-miR-362-3p mmu-miR-466a-3p mmu-miR-466a-5p
mmu-miR-466d-3p mmu-miR-466d-5p mmu-miR-466e-3p mmu-miR-466e-5p mmu-miR-466i-3p mmu-miR-466i-5p mmu-miR-466k mmu-miR-466l-5p mmu-miR-466m-3p mmu-miR-466n-3p mmu-miR-466o-3p mmu-miR-466p-5p mmu-miR-467g mmu-miR-511-3p mmu-miR-5113 mmu-miR-5119 mmu-miR-669f-3p mmu-miR-669m-3p mmu-miR-758-3p mmu-miR-875-5p mmu-miR-881-3p

microRNA set: negative regulation of activin receptor signaling pathway (GO:0032926)
